Organism: Xenopus tropicalis
Source: Gene Ontology annotations
Aspect: biological process
Evidence codes: IBA biological aspect of ancestor; IEA electronic annotation; ISS sequence or structural similarity

Genes annotated directly (1):
- crip1 (cysteine-rich protein 1 (intestinal)): acts upstream of or within, ISS

Genes annotated directly: acts upstream of or within, IEA (5):
- grin2a (glutamate receptor, ionotropic, N-methyl D-aspartate 2A)
- grin2b (glutamate receptor, ionotropic, N-methyl D-aspartate 2B)
- grin2c (glutamate receptor, ionotropic, N-methyl D-aspartate 2C)
- grin2d (glutamate receptor, ionotropic, N-methyl D-aspartate 2D)
- hvcn1 (hydrogen voltage gated channel 1)

Genes annotated directly: involved in, IBA (4):
- slc30a2 (solute carrier family 30 member 2)
- slc30a3
- slc30a4
- slc30a8

Further genes annotated to more specific terms (3):
- slc30a1 (solute carrier family 30 member 1)
- slc30a10 (solute carrier family 30 member 10)
- LOC101730999

GO term: response to zinc ion
Any process that results in a change in state or activity of a cell or an organism (in terms of movement, secretion, enzyme production, gene expression, etc.) as a result of a zinc ion stimulus.
Identifier: GO:0010043
Synonyms: response to zinc
Parent terms: is a response to metal ion
Child terms with annotated genes: cellular response to zinc ion (1); stress response to zinc ion (3)
